abnormal NMDA-mediated synaptic currents
Mus musculus, Mouse Genome Informatics, Mammalian Phenotype annotations of single-gene genotypes

change in the measured amplitude, current density or duration of response to stimulation of NMDA receptors

Identifier: MP:0002888
Parent terms: is a abnormal glutamate-mediated receptor currents
Child terms with annotated genes: absence of NMDA-mediated synaptic currents (2); reduced NMDA-mediated synaptic currents (8); reduced NMDA receptor mediated synaptic activity in barrel cortex (1); enhanced NMDA-mediated synaptic currents (6)

Genes whose perturbation gives this phenotype (9):
- Clstn1 (calsyntenin 1): Clstn1<tm1.1Uge>/Clstn1<tm1.1Uge> PMID:24966372
- Grin1 (glutamate receptor, ionotropic, NMDA1 (zeta 1)): Grin1<tm1.1Phs>/Grin1<tm1.1Phs> PMID:10729336; Grin1<tm1Jjwd>/Grin1<tm1Jjwd> PMID:24244696; Grin1<tm1Jjwd>/Grin1<+> PMID:24244696
- Mapk8ip1 (mitogen-activated protein kinase 8 interacting protein 1): Mapk8ip1<tm1Rjd>/Mapk8ip1<tm1Rjd> PMID:17875667
- Wasf1 (WASP family, member 1): Wasf1<tm1Jsco>/Wasf1<tm1Jsco> PMID:17215396
- Slc6a9 (solute carrier family 6 (neurotransmitter transporter, glycine), member 9): Slc6a9<tm1Jtc>/Slc6a9<+> PMID:15159536
- Grin2c (glutamate receptor, ionotropic, NMDA2C (epsilon 3)): Grin2c<tm1Nts>/Grin2c<tm1Nts> PMID:8756432
- Grin2b (glutamate receptor, ionotropic, NMDA2B (epsilon 2)): Grin2b<tm1(GRIN2A/GRIN2B)Twr>/Grin2b<tm1(GRIN2A/GRIN2B)Twr> PMID:16870468; Grin2b<tm1Rsp>/Grin2b<tm1Rsp> PMID:9458051; Grin2b<tm1.1(Grin2a)Bjha>/Grin2b<tm1.1(Grin2a)Bjha> PMID:22153375
- Mapk8ip2 (mitogen-activated protein kinase 8 interacting protein 2): Mapk8ip2<tm1Rjd>/Mapk8ip2<tm1Rjd> PMID:17875667
- Dlg4 (discs large MAGUK scaffold protein 4): Dlg4<tm1Rlh>/Dlg4<tm1Rlh> PMID:17148601

Further genes annotated to more specific terms (13):
- Grin2a (glutamate receptor, ionotropic, NMDA2A (epsilon 1))
- Dapk1 (death associated protein kinase 1)
- Fabp7 (fatty acid binding protein 7, brain)
- Fosb (Fos B proto-oncogene, AP-1 transcription factor subunit)
- Kif17 (kinesin family member 17)
- Shank3 (SH3 and multiple ankyrin repeat domains 3)
- Cacnb3 (calcium channel, voltage-dependent, beta 3 subunit)
- Kif3b (kinesin family member 3B)
- Sardh (sarcosine dehydrogenase)
- Dlgap3 (DLG associated protein 3)
- Serpine2 (serine (or cysteine) peptidase inhibitor, clade E, member 2)
- Eps8 (EGFR pathway substrate 8)
- Tcf4 (transcription factor 4)
